Organism: Homo sapiens
Source: Harmonizome dataset KEGG Pathways
Set type: pathway
Association: protein-pathway associations from curated pathways
Measurement: association by literature curation

Genes (14):
- BPNT1 (3'(2'), 5'-bisphosphate nucleotidase 1)
- CHST11 (carbohydrate sulfotransferase 11)
- CHST12 (carbohydrate sulfotransferase 12)
- CHST13 (carbohydrate sulfotransferase 13)
- PAPSS1 (3'-phosphoadenosine 5'-phosphosulfate synthase 1)
- PAPSS2 (3'-phosphoadenosine 5'-phosphosulfate synthase 2)
- SULT1A1 (sulfotransferase family 1A member 1)
- SULT1A2 (sulfotransferase family 1A member 2)
- SULT1A3 (sulfotransferase family 1A member 3)
- SULT1A4 (sulfotransferase family 1A member 4)
- SULT1E1 (sulfotransferase family 1E member 1)
- SULT2A1 (sulfotransferase family 2A member 1)
- SULT2B1 (sulfotransferase family 2B member 1)
- SUOX (sulfite oxidase)

Gene list: sulfur metabolism
The chemical reactions and pathways involving the nonmetallic element sulfur or compounds that contain sulfur, such as the amino acids methionine and cysteine or the tripeptide glutathione. (Gene Ontology, GO_0006790)
Link: http://www.genome.jp/kegg/pathway/hsa/hsa00920.html
